Organism: Mus musculus
Source: MSigDB 2026.2.Mm, Mammalian Phenotype Ontology

Members (11):
Nkx3-2 Fgfr3 Pax1 Asxl2 Sulf1 Tmem53 Dll3 Slc35d1 Hapln1 Col2a1 Mir140

Set: MP_ABNORMAL_VERTEBRAE_SHAPE
any anomaly in the characteristic surface outline or contour of the vertebrae
Exact source: MP:0021136
